Organism: Arabidopsis thaliana
Source: Gene Ontology annotations
Aspect: biological process
Evidence codes: IDA direct assay; IMP mutant phenotype

Genes annotated directly (13):
- AT3G16800 (Protein phosphatase 2C family protein): acts upstream of or within, IMP PMID:28011693
- AT4G03260 (Outer arm dynein light chain 1 protein): acts upstream of or within, IMP PMID:28011693
- AT5G27930 (Protein phosphatase 2C family protein): acts upstream of or within, IMP PMID:28011693
- CLO4 (Caleosin-related family protein): acts upstream of or within, IMP PMID:21471120
- COR15A (cold-regulated 15a): involved in, IDA PMID:18540080
- ERD10 (Dehydrin family protein): involved in, IMP PMID:20054552
- MYB29 (myb domain protein 29): acts upstream of or within, IMP PMID:28167700
- NAC053 (NAC domain containing protein 53): acts upstream of or within, IMP PMID:22313226
- PAL1 (PHE ammonia lyase 1): acts upstream of or within, IMP PMID:20566705
- PUM5 (pumilio 5): acts upstream of or within, IMP PMID:24666827
- TCTP (translationally controlled tumor protein): acts upstream of or within, IMP PMID:22610367
- UGT71C5 (UDP-glucosyl transferase 71C5): acts upstream of or within, IMP PMID:25713337
- YUC6 (Flavin-binding monooxygenase family protein): acts upstream of or within, IMP PMID:26314500

GO term: drought recovery
Any process that results in a change in state or activity of a cell or an organism (in terms of movement, secretion, enzyme production, gene expression, etc.) as a result of prolonged deprivation of water that restores that organism to a normal (non-stressed) condition.
Identifier: GO:0009819
Parent terms: is a response to water deprivation
